Disease: Anorectal Malformations
Species: Homo sapiens
Database: DisGeNET, curated associations
UMLS: C3495676
Class: Anatomical Abnormality

Associated genes (41):
- GLI3 (GLI family zinc finger 3): score 0.51; GENOMICS_ENGLAND; 1 papers
- CDX1 (caudal type homeobox 1): score 0.32; GENOMICS_ENGLAND; 1 papers
- EDNRB (endothelin receptor type B): score 0.31; GENOMICS_ENGLAND; 1 papers
- MNX1 (motor neuron and pancreas homeobox 1): score 0.31; GENOMICS_ENGLAND; 1 papers
- CDH18 (cadherin 18): score 0.30; GENOMICS_ENGLAND; 1 papers
- CDK8 (cyclin dependent kinase 8): score 0.30; GENOMICS_ENGLAND; 1 papers
- CTNND2 (catenin delta 2): score 0.30; GENOMICS_ENGLAND; 1 papers
- FANCB (FA complementation group B): score 0.30; GENOMICS_ENGLAND; 1 papers
- FOXF1 (forkhead box F1): score 0.30; GENOMICS_ENGLAND; 1 papers
- JAK2 (Janus kinase 2): score 0.30; GENOMICS_ENGLAND; 1 papers
- MYCN (MYCN proto-oncogene, bHLH transcription factor): score 0.30; GENOMICS_ENGLAND; 1 papers
- SGCD (sarcoglycan delta): score 0.30; GENOMICS_ENGLAND; 1 papers
- SOX4 (SRY-box transcription factor 4): score 0.30; GENOMICS_ENGLAND; 1 papers
- STIM1 (stromal interaction molecule 1): score 0.30; GENOMICS_ENGLAND; 1 papers
- TLR1 (toll like receptor 1): score 0.30; GENOMICS_ENGLAND; 1 papers
- ZIC3 (Zic family zinc finger 3): score 0.30; GENOMICS_ENGLAND; 1 papers
- CASK (calcium/calmodulin dependent serine protein kinase): score 0.30; GENOMICS_ENGLAND; 1 papers
- TBC1D4 (TBC1 domain family member 4): score 0.30; GENOMICS_ENGLAND; 1 papers
- MED12 (mediator complex subunit 12): score 0.30; GENOMICS_ENGLAND; 1 papers
- NLGN1 (neuroligin 1): score 0.30; GENOMICS_ENGLAND; 1 papers
- FNBP1 (formin binding protein 1): score 0.30; GENOMICS_ENGLAND; 1 papers
- MPRIP (myosin phosphatase Rho interacting protein): score 0.30; GENOMICS_ENGLAND; 1 papers
- DKK4 (dickkopf Wnt signaling pathway inhibitor 4): score 0.30; GENOMICS_ENGLAND; 1 papers
- INTU (inturned planar cell polarity protein): score 0.30; GENOMICS_ENGLAND; 1 papers
- DESI2 (desumoylating isopeptidase 2): score 0.30; GENOMICS_ENGLAND; 1 papers
- WDPCP (WD repeat containing planar cell polarity effector): score 0.30; GENOMICS_ENGLAND; 1 papers
- TNNI3K (TNNI3 interacting kinase): score 0.30; GENOMICS_ENGLAND; 1 papers
- ECSIT (ECSIT signaling integrator): score 0.30; GENOMICS_ENGLAND; 1 papers
- SOX6 (SRY-box transcription factor 6): score 0.30; GENOMICS_ENGLAND; 1 papers
- TTC7A (tetratricopeptide repeat domain 7A): score 0.30; GENOMICS_ENGLAND; 1 papers
- SIL1 (SIL1 nucleotide exchange factor): score 0.30; GENOMICS_ENGLAND; 1 papers
- HHIP (hedgehog interacting protein): score 0.30; GENOMICS_ENGLAND; 1 papers
- PROK1 (prokineticin 1): score 0.30; GENOMICS_ENGLAND; 1 papers
- EAF1 (ELL associated factor 1): score 0.30; GENOMICS_ENGLAND; 1 papers
- FAM110B (family with sequence similarity 110 member B): score 0.30; GENOMICS_ENGLAND; 1 papers
- CCNQ (cyclin Q): score 0.30; GENOMICS_ENGLAND; 1 papers
- RCSD1 (RCSD domain containing 1): score 0.30; GENOMICS_ENGLAND; 1 papers
- AMOTL1 (angiomotin like 1): score 0.30; GENOMICS_ENGLAND; 1 papers
- TTLL9 (tubulin tyrosine ligase like 9): score 0.30; GENOMICS_ENGLAND; 1 papers
- LCA5 (lebercilin LCA5): score 0.30; GENOMICS_ENGLAND; 1 papers
- RFX6 (regulatory factor X6): score 0.30; GENOMICS_ENGLAND; 1 papers
